Organism: Danio rerio
Source: Gene Ontology annotations
Aspect: molecular function
Further genes annotated only to more specific terms: 495
Evidence codes: IBA biological aspect of ancestor; IDA direct assay; IEA electronic annotation

Genes annotated directly (3):
- fitm1 (fat storage inducing transmembrane protein 1): enables, IBA
- fitm1l (fat storage inducing transmembrane protein 1, like): enables, IBA
- nudt1 (nudix (nucleoside diphosphate linked moiety X)-type motif 1): enables, IDA (has input 6-O-methylguanine) PMID:30304478

Genes annotated directly: enables, IEA (7):
ddx11, dhx29, hltf, rtel1, brip1, blm, nudt19

GO term: hydrolase activity, acting on acid anhydrides, in phosphorus-containing anhydrides
Catalysis of the hydrolysis of any acid anhydride which contains phosphorus.
Identifier: GO:0016818
Parent terms: is a hydrolase activity, acting on acid anhydrides
Child terms with annotated genes: pyrophosphatase activity (501); N6-methyl-(d)ATP hydrolase activity (1); O6-methyl-dGTP hydrolase activity (1)
